ZNF446 (zinc finger protein 446)
Homo sapiens, ChEA3 tissue library, circulatory

Content: genes co-expressed with the factor in samples of this tissue

Co-expressed genes (300):
GLI4, ABHD8, VPS37D, PEX11G, CCDC106, SLC45A1, GPS1, SHARPIN, ZNF837, CPTP, ENKD1, CCDC183, ATG4B, HYAL3, ZNF775, TPRN, PAOX, RFNG, MAP1LC3A, NAT14, FASTK, CYSRT1, PCSK4, NAA80, URAHP,
SLC9A5, ZBTB48, SH3GLB2, ZFTRAF1, OXLD1, EFNA3, ZNF768, ABHD16B, DNASE1L2, ZDHHC12, TUBG2, ESS2, UCN, HSD17B1, BORCS8-MEF2B, UNC119, ANKRD23, CHMP6, MOSPD3, PPM1J, TMEM161A, MAP2K2, ADAT3, KIFC2, SPATA20,
JMJD7, MIR1199, METTL25B, ARRDC1, TAB1, BAD, TMUB1, ASIC3, LRRC75B, FDXR, DXO, GAMT, COL11A2, FBF1, MCRIP1, LMTK3, ZNF653, VPS9D1, PPCDC, MACROD1, BCAT2, ALOX12, SDHAF1, TRADD, PRR7,
SNORC, ARMC7, SH3GL1P3, UCKL1, SELENOO, PPP1R35, TSNAXIP1, SLC75A1, COMTD1, ZNHIT2, FAM229A, CFAP410, R3HDM4, TRABD, TMEM86B, C8orf82, HEXIM2, FAAP100, MAP3K10, RGS19, MPND, SH2B2, ZNF524, PIGZ, FAM131C,
FBXW9, RELL2, CEP131, HSD17B1P1, NDUFS8, KLHL17, TCEA2, HCFC1R1, PLPPR3, TEPSIN, ZNF580, IL17RC, UBALD1, NUBP2, SSH3, NME3, TMEM54, REEP6, PEX10, GAS2L1, ST3GAL3, NME4, FAM53A, HDAC11, ZNF687,
GDF1, GPR137, OGFOD2, MRPL38, SAMD10, RHBDL1, TEX264, RHBDD3, SIRT3, COQ8B, RP11-34P13.15, NADK, TAFAZZIN, SLC33A2, PEX14, DGCR6L, ANTKMT, NCKIPSD, ALDH4A1, GFER, C1orf159, MGAT5B, ETV2, MLST8, FZR1,
ZNF581, ZGLP1, THAP4, TMEM102, TRMT2A, SIX5, FLYWCH2, ELFN2, STARD3, SLC25A39, FKBP8, SLC66A2, FBXL9P, QTRT1, PTDSS2, AK1, KAT2A, RP4-669L17.8, KIAA2013, CSNK1G2, TMEM240, SCNN1D, LRFN4, BORCS6, TRIP10,
SNRNP70, FBXL8, SSR4P1, SDF4, ISOC2, FO538757.1, TSEN34, ACADS, SAXO4, ACBD4, KIF12, WASH7P, PORCN, ALKBH4, MED16, RAC3, TBC1D17, RBM42, CTB-50L17.10, DUSP8P5, POLL, MCAT, CFAP184, TMEM121, CFAP119,
CBARP, CLPP, ZNF784, CARD9, SIRT6, RP5-1187M17.10, LRRC14, ST6GALNAC6, PPP1R16A, NFKBIL1, INPP5J, INCA1, TMEM259, JMJD8, SLC4A2, LMNTD2, FRS3, DAPK3, RILP, NSMF, PGLS, TMEM74B, ACADVL, FLYWCH1, DPP7,
C16orf86, SPATA2L, OGFOD3, NMRAL1, LRRC20, RNF208, PUSL1, SPHK2, DUX4L50, ROGDI, ANO7, CERS1, DNAAF19, PGAP3, FBXO17, KCTD17, B3GALT6, TRIP6, USP20, CACNB1, NDOR1, CCDC22, ENDOG, GNB2, CRAT,
NAT9, TMCC2, AC018755.16, CAPN10, KPTN, ADCK5, MPG, PAQR6, TSSK6, GRN, TRIM74, POLR2E, CCS, PPP1R37, DECR2, MED25, E4F1, RASSF7, HS1BP3, TSNARE1, RP11-178C3.8, ANAPC2, KATNB1, TBC1D25, PTOV1,
THAP8, POLRMT, WDR24, ZNF517, ZNF205, ELMO3, ACSF2, NELFB, INO80B, CDC34, SLC66A1, SOX15, RHOT2, AC112497.1, CUEDC1, ZFPL1, HSF1, HGS, SSNA1, WBP1, ASMTL, ABCF3, APBB1, LRRC45, GJD3
